# asparagine synthase (glutamine-hydrolyzing) activity

Organism: Saccharomyces cerevisiae S288C
Source: Gene Ontology annotations
Aspect: molecular function
Evidence codes: IBA biological aspect of ancestor; IDA direct assay; IEA electronic annotation; RCA reviewed computational analysis

Catalysis of the reaction: ATP + L-aspartate + L-glutamine = AMP + diphosphate + L-asparagine + L-glutamate.

Genes annotated directly (2):
- ASN1 (asparagine synthase (glutamine-hydrolyzing) 1): enables, IDA PMID:6105958; IEA; IBA; RCA (part of L-asparagine biosynthetic process; occurs in cytosol; has input water; has input L-aspartate(1-); has input ATP(4-))
- ASN2 (asparagine synthase (glutamine-hydrolyzing) 2): enables, IDA PMID:6105958; IEA; IBA; RCA (part of L-asparagine biosynthetic process; occurs in cytosol; has input water; has input L-aspartate(1-); has input ATP(4-))

Identifier: GO:0004066
Parent terms: is a carbon-nitrogen ligase activity, with glutamine as amido-N-donor
